abnormal renal vascular resistance
Mus musculus, Mouse Genome Informatics, Mammalian Phenotype annotations of single-gene genotypes

deviation from the normal force opposing blood flow in the kidney blood vessels

Identifier: MP:0005529
Parent terms: is a abnormal kidney physiology; is a abnormal vascular resistance
Child terms with annotated genes: decreased renal vascular resistance (2); increased renal vascular resistance (4)

Genes whose perturbation gives this phenotype (2):
- Nt5e (5' nucleotidase, ecto): Nt5e<tm1Jgsc>/Nt5e<tm1Jgsc> PMID:15343381
- Cyp4a14 (cytochrome P450, family 4, subfamily a, polypeptide 14): Cyp4a14<tm1Jhc>/Cyp4a14<tm1Jhc> PMID:11320253

Further genes annotated to more specific terms (5):
- Mas1 (MAS1 proto-oncogene, G protein-coupled receptor)
- Agtr2 (angiotensin II receptor, type 2)
- Ptger3 (prostaglandin E receptor 3 (subtype EP3))
- Cybb (cytochrome b-245, beta polypeptide)
- Ptgs1 (prostaglandin-endoperoxide synthase 1)
